Phenotype: Prominent metopic ridge
Species: Homo sapiens
Database: Human Phenotype Ontology gene annotations
Description: Vertical bony ridge positioned in the midline of the forehead.
Identifier: HP:0005487
Synonyms: Prominent frontal ridge; Prominent metopic suture; Ridging of metopic suture
Parent terms: is a Abnormality of the metopic suture

Genes with this phenotype in their diseases (80):
- KDM4B (lysine demethylase 4B): intellectual developmental disorder, autosomal dominant 65 (OMIM:619320, 2/9)
- NARS2 (asparaginyl-tRNA synthetase 2, mitochondrial): DEND syndrome (ORPHA:79134, occasional)
- SC5D (sterol-C5-desaturase): Lathosterolosis (ORPHA:46059, frequent)
- RBSN (rabenosyn, RAB effector): congenital myelofibrosis with anemia, neutropenia, developmental delay, and ocular abnormalities (OMIM:620939, 1/3)
- NAA10 (N-alpha-acetyltransferase 10, NatA catalytic subunit): Ogden syndrome (OMIM:300855, 1/8)
- IFT140 (intraflagellar transport 140): short-rib thoracic dysplasia 9 with or without polydactyly (OMIM:266920, 1/1)
- KCNQ1OT1 (KCNQ1 opposite strand/antisense transcript 1): Beckwith-Wiedemann syndrome (OMIM:130650)
- CLCN3 (Cl-/H+ antiporter 3): neurodevelopmental disorder with hypotonia and brain abnormalities (OMIM:619512, 1/9)
- PDX1 (pancreatic and duodenal homeobox 1): Isolated permanent neonatal diabetes mellitus (ORPHA:99885, frequent)
- SMG9 (SMG9 nonsense mediated mRNA decay factor): heart and brain malformation syndrome (OMIM:616920)
- KCNJ11 (potassium inwardly rectifying channel subfamily J member 11): DEND syndrome (ORPHA:79134, occasional); Isolated permanent neonatal diabetes mellitus (ORPHA:99885, frequent); diabetes mellitus, permanent neonatal 2 (OMIM:618856, 1/13)
- NUP188 (nucleoporin 188): sandestig-stefanova syndrome (OMIM:618804, 1/2)
- MAP1B (microtubule associated protein 1B): periventricular nodular heterotopia 9 (OMIM:618918, 1/1)
- KCNQ1 (potassium voltage-gated channel subfamily Q member 1): Beckwith-Wiedemann syndrome (OMIM:130650)
- RAB23 (RAB23, member RAS oncogene family): Carpenter syndrome (ORPHA:65759, very frequent)
- HNRNPK (heterogeneous nuclear ribonucleoprotein K): Neurodevelopmental disorder-craniofacial dysmorphism-cardiac defect-skeletal anomalies syndrome due to a point mutation (ORPHA:453504, occasional); Au-Kline syndrome (OMIM:616580, 1/2); Neurodevelopmental disorder-craniofacial dysmorphism-cardiac defect-skeletal anomalies syndrome due to 9q21.3 microdeletion (ORPHA:352665, occasional)
- ERCC2 (ERCC excision repair 2, TFIIH core complex helicase subunit): COFS syndrome (ORPHA:1466, very frequent)
- HNRNPU (heterogeneous nuclear ribonucleoprotein U): 1q44 microdeletion syndrome (ORPHA:238769, occasional)
- XPO1 (exportin 1): 2p15p16.1 microdeletion syndrome (ORPHA:261349, occasional)
- MEGF8 (multiple EGF like domains 8): Carpenter syndrome (ORPHA:65759, very frequent)
- CAMSAP1 (calmodulin regulated spectrin associated protein 1): cortical dysplasia, complex, with other brain malformations 12 (OMIM:620316, 5/7)
- ERCC5 (ERCC excision repair 5, endonuclease): COFS syndrome (ORPHA:1466, very frequent)
- ADARB1 (adenosine deaminase RNA specific B1): neurodevelopmental disorder with hypotonia, microcephaly, and seizures (OMIM:618862, 1/4)
- ERCC1 (ERCC excision repair 1, endonuclease non-catalytic subunit): COFS syndrome (ORPHA:1466, very frequent)
- MAPK1 (mitogen-activated protein kinase 1): Noonan syndrome 13 (OMIM:619087, 2/7)
- GNPTAB (N-acetylglucosamine-1-phosphate transferase subunits alpha and beta): Mucolipidosis type II (ORPHA:576, occasional)
- STXBP1 (syntaxin binding protein 1): 9q33.3q34.11 microdeletion syndrome (ORPHA:495818, frequent)
- AMOTL1 (angiomotin like 1): craniofaciocardiohepatic syndrome (OMIM:621192, 1/1)
- IGF2 (insulin like growth factor 2): Beckwith-Wiedemann syndrome (OMIM:130650)
- GCK (glucokinase): Isolated permanent neonatal diabetes mellitus (ORPHA:99885, frequent)
- ZNF462 (zinc finger protein 462): Weiss-Kruszka Syndrome (ORPHA:502430, frequent); Weiss-Kruszka syndrome (OMIM:618619)
- SRCAP (Snf2 related CREBBP activator protein): Floating-Harbor syndrome (OMIM:136140, 1/1)
- ACTG1 (actin gamma 1): Baraitser-Winter cerebrofrontofacial syndrome (ORPHA:2995, very frequent)
- INS (insulin): Isolated permanent neonatal diabetes mellitus (ORPHA:99885, frequent)
- ABCC8 (ATP binding cassette subfamily C member 8): DEND syndrome (ORPHA:79134, occasional); Isolated permanent neonatal diabetes mellitus (ORPHA:99885, frequent)
- GTPBP2 (GTP binding protein 2): Jaberi-Elahi syndrome (OMIM:617988, 3/3)
- REL (REL proto-oncogene, NF-kB subunit): 2p15p16.1 microdeletion syndrome (ORPHA:261349, occasional)
- BCL11A (BCL11 transcription factor A): 2p15p16.1 microdeletion syndrome (ORPHA:261349, occasional)
- INPP4A (inositol polyphosphate-4-phosphatase type I A): neurodevelopmental disorder with growth impairment, quadriparesis, and poor or absent speech (OMIM:621354, 1/1)
- PURA (purine rich element binding protein A): Severe neonatal hypotonia-seizures-encephalopathy syndrome due to 5q31.3 microdeletion (ORPHA:314655, frequent)
- TBCK (TBC1 domain containing kinase): hypotonia, infantile, with psychomotor retardation and characteristic facies 3 (OMIM:616900, 2/21); TBCK-related encephalopathy-severe hypotonia-craniofacial dysmorphism syndrome (ORPHA:488632, very rare)
- ACTB (actin beta): ACTB-associated syndromic thrombocytopenia (OMIM:620475, 1/1); Baraitser-Winter cerebrofrontofacial syndrome (ORPHA:2995, very frequent)
- RTTN (rotatin): Microcephalic cortical malformations-short stature due to RTTN deficiency (ORPHA:468631, occasional)
- KDM5B (lysine demethylase 5B): intellectual developmental disorder, autosomal recessive 65 (OMIM:618109)
- MAF (MAF bZIP transcription factor): Aymé-Gripp syndrome (ORPHA:1272, frequent)
- ZNF292 (zinc finger protein 292): intellectual developmental disorder, autosomal dominant 64 (OMIM:619188, 1/15)
- CRELD1 (CRELD disulfide isomerase 1): Jeffries-Lakhani neurodevelopmental syndrome (OMIM:620771, 1/18)
- PTBP1 (polypyrimidine tract binding protein 1): STAD syndrome (OMIM:621495, 1/1)
- LMX1B (LIM homeobox transcription factor 1 beta): 9q33.3q34.11 microdeletion syndrome (ORPHA:495818, frequent)
- ATIC (5-aminoimidazole-4-carboxamide ribonucleotide formyltransferase/IMP cyclohydrolase): AICA-ribosiduria (OMIM:608688, 1/1)
- KANSL1 (KAT8 regulatory NSL complex subunit 1): Koolen-de Vries syndrome (OMIM:610443, 1/22)
- NOTCH3 (notch receptor 3): Lateral meningocele syndrome (ORPHA:2789, frequent)
- PPP2R1A (protein phosphatase 2 scaffold subunit Aalpha): Houge-Janssens syndrome 2 (OMIM:616362, 1/3); Houge-Janssens syndrome type 2 (ORPHA:457284, occasional)
- CDC6 (cell division cycle 6): Meier-Gorlin syndrome 5 (OMIM:613805, 1/1)
- IL11RA (interleukin 11 receptor subunit alpha): craniosynostosis and dental anomalies (OMIM:614188, 1/4)
- FOXG1 (forkhead box G1): FOXG1 syndrome due to 14q12 microdeletion (ORPHA:261144, frequent)
- SLC4A10 (solute carrier family 4 member 10): neurodevelopmental disorder with hypotonia and characteristic brain abnormalities (OMIM:620746, 1/5)
- ERCC6 (ERCC excision repair 6, chromatin remodeling factor): COFS syndrome (ORPHA:1466, very frequent)
- ADSL (adenylosuccinate lyase): adenylosuccinate lyase deficiency (OMIM:103050); Adenylosuccinate lyase deficiency (ORPHA:46, very frequent)
- ASXL1 (ASXL transcriptional regulator 1): Bohring-Opitz syndrome (ORPHA:97297, frequent); Bohring-Opitz syndrome (OMIM:605039)
- EBF3 (EBF transcription factor 3): Distal deletion 10q syndrome (ORPHA:96148, very rare)
- H3-3B (H3.3 histone B): Bryant-Li-Bhoj neurodevelopmental syndrome 2 (OMIM:619721, 1/13)
- RNU4ATAC (RNA, U4atac small nuclear): microcephalic osteodysplastic primordial dwarfism type I (OMIM:210710, 1/10)
- STAT3 (signal transducer and activator of transcription 3): Isolated permanent neonatal diabetes mellitus (ORPHA:99885, frequent)
- CDKN1C (cyclin dependent kinase inhibitor 1C): Beckwith-Wiedemann syndrome (OMIM:130650)
- SMARCD1 (SWI/SNF related BAF chromatin remodeling complex subunit D1): Coffin-Siris syndrome 11 (OMIM:618779, 1/5)
- RNU4-2 (RNA, U4 small nuclear 2): neurodevelopmental disorder with hypotonia, brain anomalies, distinctive facies, and absent language (OMIM:620851, 1/50)
- ADAMTSL1 (ADAMTS like 1): Microcephaly-facial dysmorphism-ocular anomalies-multiple congenital anomalies syndrome (ORPHA:521445, frequent)
- TWIST1 (twist family bHLH transcription factor 1): Sweeney-Cox syndrome (OMIM:617746, 2/2)
- TOGARAM1 (TOG array regulator of axonemal microtubules 1): Joubert syndrome 37 (OMIM:619185, 1/5)
- MID1 (midline 1): Opitz GBBB syndrome (ORPHA:2745, occasional)
- INTU (inturned planar cell polarity protein): orofaciodigital syndrome 17 (OMIM:617926, 1/1)
- GJA5 (gap junction protein alpha 5): chromosome 1q21.1 deletion syndrome (OMIM:612474, 1/21)
- ERMARD (ER membrane associated RNA degradation): 6q terminal deletion syndrome (ORPHA:75857, occasional)
- ALG9 (ALG9 alpha-1,2-mannosyltransferase): ALG9-CDG (ORPHA:79328, occasional)
- GJA8 (gap junction protein alpha 8): chromosome 1q21.1 deletion syndrome (OMIM:612474, 1/21)
- FBXL4 (F-box and leucine rich repeat protein 4): mitochondrial DNA depletion syndrome 13 (OMIM:615471, 2/2)
- LGI1 (leucine rich glioma inactivated 1): developmental and epileptic encephalopathy 121 (OMIM:621475, 1/6)
- GeneID:105259599: Beckwith-Wiedemann syndrome (OMIM:130650)
- NSRP1 (nuclear speckle splicing regulatory protein 1): neurodevelopmental disorder with spasticity, seizures, and brain abnormalities (OMIM:620001, 1/6)
